# posterior migratory muscle precursor stream

Organism: Danio rerio
Source: Alliance of Genome Resources curated wild-type expression
Aspect: zebrafish anatomy

Migratory muscle precursor stream that originates from the ventral regions of somites 5-7 that migrates posterior to the pectoral fin bud.  Migratory muscle precursors from this stream form the posterior hypaxial muscle.

Genes expressed here (6):
- lbx1a (ladybird homeobox 1a): (Pharyngula:Prim-25, RNA in situ) PMID:31023879
- met (MET proto-oncogene, receptor tyrosine kinase): (Pharyngula:Prim-25, RNA in situ) PMID:31023879
- six1a (SIX homeobox 1a): (Hatching:Long-pec, RNA in situ) PMID:31023879
- six1b (SIX homeobox 1b): (Hatching:Long-pec, RNA in situ) PMID:31023879
- six4a (SIX homeobox 4a): (Hatching:Long-pec, RNA in situ) PMID:31023879
- six4b (SIX homeobox 4b): (Hatching:Long-pec, RNA in situ) PMID:31023879

Identifier: ZFA:0005925
Parent terms: is a migratory muscle precursor stream
